# protein O-acetylglucosaminyltransferase activity

Organism: Sus scrofa
Source: Gene Ontology annotations
Aspect: molecular function
Evidence codes: IBA biological aspect of ancestor; IEA electronic annotation; ISS sequence or structural similarity

Catalysis of the reaction: UDP-N-acetyl-D-glucosamine + [protein]-L-serine = UDP + [protein]-3-O-(N-acetyl-D-glucosaminyl)-L-serine, or UDP-N-acetyl-D-glucosamine + [protein]-L-threonine = UDP + [protein]-3-O-(N-acetyl-D-glucosaminyl)-L-threonine.

Genes annotated directly (3):
- LOC110256581 (protein O-linked-mannose beta-1,4-N-acetylglucosaminyltransferase 2): enables, IBA; IEA
- OGT (O-linked N-acetylglucosamine (GlcNAc) transferase): enables, IEA; ISS
- EOGT (EGF domain specific O-linked N-acetylglucosamine transferase): enables, IEA; IBA

Identifier: GO:0097363
Synonyms: O-GlcNAc transferase; O-linked N-acetylglucosaminyltransferase; OGTase; protein O-GlcNAc transferase activity; UDP-N-acetyl-D-glucosamine:protein-O-beta-N-acetyl-D-glucosaminyl transferase
Parent terms: is a acetylglucosaminyltransferase activity; is a catalytic activity, acting on a protein
